Organism: Homo sapiens
Source: Enrichr library Jensen DISEASES
Set type: genes associated with a disease
Resource: http://diseases.jensenlab.org/

Genes (12):
- EFEMP1 (EGF-like fibulin extracellular matrix protein 1)
- GUCY2D (guanylate cyclase 2D, retinal)
- TIMP3 (TIMP metallopeptidase inhibitor 3)
- PRPF8 (pre-mRNA processing factor 8)
- GUCA1B (guanylate cyclase activator 1B)
- PRPH2 (peripherin 2)
- RING1 (ring finger protein 1)
- ERG (ETS transcription factor ERG)
- RIMS1 (regulating synaptic membrane exocytosis 1)
- PITPNA (phosphatidylinositol transfer protein alpha)
- UNC119 (unc-119 lipid binding chaperone)
- TAP1 (transporter 1, ATP binding cassette subfamily B member)

Gene list: Partial central choroid dystrophy
